# Transcriptional regulation by RUNX1

Organism: Rattus norvegicus
Source: Reactome, Enrichment Map gene sets
Note: members projected from human orthologs

Genes (134):
- Psmd2 (proteasome 26S subunit ubiquitin receptor, non-ATPase 2)
- Lmo3 (LIM domain only 3)
- Prmt1 (protein arginine methyltransferase 1)
- Ubbl1 (ubiquitin B like 1)
- Ccnh (cyclin H)
- Sin3b (SIN3 transcription regulator family member B)
- Psma5 (proteasome 20S subunit alpha 5)
- Ctsk (cathepsin K)
- Psma6 (proteasome 20S subunit alpha 6)
- Psmb7 (proteasome 20S subunit beta 7)
- Ubb (ubiquitin B)
- Pbrm1 (polybromo 1)
- Ldb1 (LIM domain binding 1)
- Actl6b (actin-like 6B)
- Smarcc2 (SWI/SNF related BAF chromatin remodeling complex subunit C2)
- Itch (itchy E3 ubiquitin protein ligase)
- H2ab2 (H2A.B variant histone 2)
- Psmb4 (proteasome 20S subunit beta 4)
- Scml2 (Scm polycomb group protein like 2)
- Psmb5 (proteasome 20S subunit beta 5)
- Psmc5 (proteasome 26S subunit, ATPase 5)
- Smarce1 (SWI/SNF related BAF chromatin remodeling complex subunit E1)
- Hist1h2bq (histone cluster 1 H2B family member Q)
- Kmt2c (lysine methyltransferase 2C)
- Ubc (ubiquitin C)
- Psmc6 (proteasome 26S subunit, ATPase 6)
- Serpinb13 (serpin family B member 13)
- Kmt2b (lysine methyltransferase 2B)
- Psma4 (proteasome 20S subunit alpha 4)
- Yap1 (Yes1 associated transcriptional regulator)
- Psma1 (proteasome 20S subunit alpha 1)
- Abl1 (ABL proto-oncogene 1, non-receptor tyrosine kinase)
- Cdk6 (cyclin-dependent kinase 6)
- Yaf2 (YY1 associated factor 2)
- Esr1 (estrogen receptor 1)
- Arid1b (AT-rich interaction domain 1B)
- Psmc1 (proteasome 26S subunit, ATPase 1)
- H2ac10 (H2A clustered histone 10)
- Psma3 (proteasome 20S subunit alpha 3)
- H2ax (H2A.X variant histone)
- Arid1a (AT-rich interaction domain 1A)
- Psmd8 (proteasome 26S subunit, non-ATPase 8)
- Cbx2 (chromobox 2)
- Kmt2a (lysine methyltransferase 2A)
- Hist1h2bo (histone cluster 1 H2B family member O)
- Pml (PML nuclear body scaffold)
- Pax5 (paired box 5)
- Ash2l (ASH2 like histone lysine methyltransferase complex subunit)
- Psma2 (proteasome 20S subunit alpha 2)
- Gata3 (GATA binding protein 3)
- H2bc1 (H2B clustered histone 1)
- Cbx4 (chromobox 4)
- Lmo2 (LIM domain only 2)
- Ep300 (EP300 lysine acetyltransferase)
- Smarcd3 (SWI/SNF related BAF chromatin remodeling complex subunit D3)
- H3c15 (H3 clustered histone 15)
- Tcf12 (transcription factor 12)
- Psma7 (proteasome 20S subunit alpha 7)
- Gata1 (GATA binding protein 1)
- Pcgf5 (polycomb group ring finger 5)
- Cts7l2 (cathepsin 7 like 2)
- Ccnd3 (cyclin D3)
- H3f3b (H3.3 histone B)
- H2bc27 (H2B clustered histone 27)
- Ring1 (ring finger protein 1)
- H2bc12 (H2B clustered histone 12)
- Psmd13 (proteasome 26S subunit, non-ATPase 13)
- Phc3 (polyhomeotic homolog 3)
- Smarca4 (SWI/SNF related BAF chromatin remodeling complex subunit ATPase 4)
- Mnat1 (MNAT1 component of CDK activating kinase)
- Bmi1 (BMI1 proto-oncogene, polycomb ring finger)
- Elf2 (E74 like ETS transcription factor 2)
- Tp73 (tumor protein p73)
- Rps27a (ribosomal protein S27a)
- Elf1 (E74 like ETS transcription factor 1)
- Wdr5 (WD repeat domain 5)
- Foxp3 (forkhead box P3)
- Ccnd1 (cyclin D1)
- Cbfb (core-binding factor subunit beta)
- Psmb2 (proteasome 20S subunit beta 2)
- Phc1 (polyhomeotic homolog 1)
- Psmd1 (proteasome 26S subunit, non-ATPase 1)
- Psmd7 (proteasome 26S subunit, non-ATPase 7)
- Rbbp5 (RB binding protein 5, histone lysine methyltransferase complex subunit)
- Csnk2b (casein kinase 2 beta)
- ENSRNOG00000062927
- Smarca2 (SWI/SNF related BAF chromatin remodeling complex subunit ATPase 2)
- Phc2 (polyhomeotic homolog 2)
- Psmd12 (proteasome 26S subunit, non-ATPase 12)
- Ptpn11 (protein tyrosine phosphatase, non-receptor type 11)
- Psmb6 (proteasome 20S subunit beta 6)
- Psmb6l1 (proteasome 20S subunit beta 6 like 1)
- Smarcb1 (SWI/SNF related BAF chromatin remodeling complex subunit B1)
- H2aj (H2A.J histone)
- Kat2b (lysine acetyltransferase 2B)
- Zfpm1 (zinc finger protein, multitype 1)
- Psmd11 (proteasome 26S subunit, non-ATPase 11)
- Ccnd2 (cyclin D2)
- Psmc3 (proteasome 26S subunit, ATPase 3)
- ENSRNOG00000066901
- Cdk7 (cyclin-dependent kinase 7)
- Setd1b (SET domain containing 1B, histone lysine methyltransferase)
- Hdac1 (histone deacetylase 1)
- H2az2 (H2A.Z variant histone 2)
- Actl6a (actin-like 6A)
- Runx1 (RUNX family transcription factor 1)
- H4c1 (H4 clustered histone 1)
- Psmd6 (proteasome 26S subunit, non-ATPase 6)
- Smarcd2 (SWI/SNF related BAF chromatin remodeling complex subunit D2)
- Psmc2 (proteasome 26S subunit, ATPase 2)
- Hist1h2bc
- Psmd14 (proteasome 26S subunit, non-ATPase 14)
- Cbx6 (chromobox 6)
- Smarcd1 (SWI/SNF related BAF chromatin remodeling complex subunit D1)
- Psmd3 (proteasome 26S subunit, non-ATPase 3)
- Csnk2a2 (casein kinase 2 alpha 2)
- Tal1 (TAL bHLH transcription factor 1, erythroid differentiation factor)
- Rybp (RING1 and YY1 binding protein)
- Psmc4 (proteasome 26S subunit, ATPase 4)
- Setd1a (SET domain containing 1A, histone lysine methyltransferase)
- Csnk2a1 (casein kinase 2 alpha 1)
- Psmb1 (proteasome 20S subunit beta 1)
- Ctsl (cathepsin L)
- Rnf2 (ring finger protein 2)
- Psmb3 (proteasome 20S subunit beta 3)
- H2ac4 (H2A clustered histone 4)
- Cbx8 (chromobox 8)
- Sin3a (SIN3 transcription regulator family member A)
- Smarcc1 (SWI/SNF related BAF chromatin remodeling complex subunit C1)
- Crebbp (CREB binding lysine acetyltransferase)
- H2ac18 (H2A clustered histone 18)
- Gata2 (GATA binding protein 2)
- Tcf3 (transcription factor 3)
- Adrm1 (ADRM1 26S proteasome ubiquitin receptor)

Identifier: R-RNO-8878171.1
